# CATIP-AS2

Organism: Homo sapiens
Source: Enrichr library lncHUB lncRNA Co-Expression
Set type: genes whose expression correlates most with the named gene across public RNA-seq samples
Resource: https://amp.pharm.mssm.edu/lnchub/

Genes (100):
ABHD18, ARHGAP24, ARL17B, ARRDC5, ATG16L2, ATP8B4, BIN2, BTBD18, C11orf21, C16orf54, CARD8, CAT, CCDC200, CCDC30, CD33, CDADC1, CREBRF, CSF3R, DDC, DENND3, DNAH1, DOCK2, DOCK8, DOK3, EBLN2,
FAM117A, FAM186B, GAB3, GAPT, GOLGA8H, GOLGA8J, GOLGA8K, GOLGA8M, GOLGA8N, GOLGA8O, GOLGA8Q, GOLGA8R, GOLGA8S, GOLGA8T, GPR135, GPX3, HSH2D, INPP5D, KL, KMT2D, LINGO3, LRRC70, LYL1, MROH7, MYO15B,
NFE2, NPIPB2, NPIPB5, NPIPB9, NUTM2G, P2RX1, P2RY8, PARVG, PEAK3, PIAS1, PLCB2, PRAM1, PRSS57, PXK, RAB37, RAB44, RASGRP2, RASGRP4, RGS18, RIPPLY1, RXFP4, S100Z, SEPTIN6, SLC12A3, SLC35G6,
SPDYE16, SPDYE2, SPDYE21, SPDYE2B, SPDYE3, SPDYE5, SPDYE6, SPN, SPNS3, SUSD1, TEC, TEX52, TFEC, TGOLN2, TMEM106A, TSPAN32, TSSK4, TXK, VWA7, ZBTB44, ZMYM6, ZNF506, ZNF70, ZNF808, ZNF852
